# positive regulation of mitochondrial DNA replication

Organism: Saccharomyces cerevisiae S288C
Source: Gene Ontology annotations
Aspect: biological process
Evidence codes: IBA biological aspect of ancestor; IDA direct assay; IMP mutant phenotype

Any process that increases the rate, frequency or extent of the process in which new strands of DNA are synthesized in the mitochondrion.

Genes annotated directly (3):
- MHR1 (mitochondrial 54S ribosomal protein mL67 MHR1): involved in, IMP PMID:17116696; IMP PMID:19074198
- NTG1 (bifunctional N-glycosylase/AP lyase NTG1): involved in, IMP PMID:17116696; IMP PMID:19074198
- RIM1 (Rim1p): involved in, IDA PMID:26184436; IBA

Identifier: GO:0090297
Parent terms: is a regulation of mitochondrial DNA replication; is a positive regulation of mitochondrial DNA metabolic process; is a positive regulation of DNA-templated DNA replication
Regulates: positively regulates mitochondrial DNA replication
